GO term: immunoglobulin V(D)J recombination
Species: Xenopus tropicalis
Database: Gene Ontology annotations
Description: The process in which immunoglobulin gene segments are recombined within a single locus utilizing the conserved heptamer and nonomer recombination signal sequences (RSS). For immunoglobulin heavy chains V, D, and J gene segments are joined, and for immunoglobulin light chains V and J gene segments are joined.
Identifier: GO:0033152
Synonyms: immunoglobulin V(D)J joining
Parent terms: is a somatic recombination of immunoglobulin gene segments; is a V(D)J recombination
Aspect: biological process
Evidence codes: IBA biological aspect of ancestor

Genes annotated directly (3):
- lig4 (ligase IV, DNA, ATP-dependent): involved in, IBA
- prkdc (protein kinase, DNA-activated, catalytic subunit): involved in, IBA
- xrcc4 (X-ray repair complementing defective repair in Chinese hamster cells 4): involved in, IBA
